Organism: Homo sapiens
Source: Enrichr library Orphanet Augmented 2021
Set type: genes associated with a disease
Resource: http://www.orphadata.org/

Genes (101):
ACAP1, APOBEC3G, ARHGAP15, ARHGAP30, ARHGAP9, BIN2, BTLA, C16orf54, CCR7, CD2, CD226, CD244, CD247, CD28, CD37, CD3E, CD3G, CD48, CD52, CD53, CD6, CD69, CD79B, CD96, CEACAM21,
CLEC2D, CTSW, CXCR3, CXorf65, CYTIP, DOK2, GIMAP2, GMFG, GPR174, GPR65, GRAP2, GVINP1, HCST, HSH2D, ICOS, IKZF1, IKZF3, IL12RB1, IL16, IL21R, IL2RG, IRAG2, ITGAL, ITK, KLHL6,
LAT, LAX1, LCK, LCP2, LTB, LY9, MAP4K1, MEI1, MYO1G, NCKAP1L, NCR3, NKG7, NLRC3, P2RY10, P2RY8, PATL2, PIK3CG, PTPN22, PTPN7, PTPRC, PTPRCAP, PYHIN1, RASAL3, RCSD1, RHOH,
S1PR4, SAMSN1, SASH3, SELL, SEPTIN1, SH2D1A, SIT1, SLA2, SLAMF1, SLAMF6, SNX20, SPN, STAP1, TAGAP, TASL, TBC1D10C, TESPA1, TIGIT, TMC8, TRAF3IP3, TRAT1, TRBC1, UBASH3A, VAV1, WAS,
ZC3H12D

Gene set: T-cell immunodeficiency with epidermodysplasia verruciformis ORPHA:324294
